COX7B
Homo sapiens, miEAA, NPInter mature

microRNAs (12):
- hsa-miR-1271-3p
- hsa-miR-152-3p
- hsa-miR-155-3p
- hsa-miR-182-3p
- hsa-miR-216a-3p
- hsa-miR-3681-3p
- hsa-miR-373-3p
- hsa-miR-433-3p
- hsa-miR-520a-5p
- hsa-miR-520d-5p
- hsa-miR-520f-3p
- hsa-miR-96-5p
